# protein-hormone receptor activity

Organism: Caenorhabditis elegans
Source: Gene Ontology annotations
Aspect: molecular function
Evidence codes: IEA electronic annotation

Combining with a protein hormone to initiate a change in cell activity.

Genes annotated directly (1):
- fshr-1 (G-protein coupled receptors family 1 profile domain-containing protein): enables, IEA

Further genes annotated to more specific terms (1):
daf-2

Identifier: GO:0016500
Parent terms: is a signaling receptor activity
Child terms with annotated genes: insulin receptor activity (1)
